Organism: Mus musculus
Source: MSigDB 2026.2.Mm, GO biological process

Members (6):
- Adcy6 (adenylate cyclase 6)
- Cdc6 (cell division cycle 6)
- Plcb1 (phospholipase C, beta 1)
- Scnn1b (sodium channel, nonvoltage-gated 1 beta)
- Scnn1a (sodium channel, nonvoltage-gated 1 alpha)
- Scnn1g (sodium channel, nonvoltage-gated 1 gamma)

Gene list: GOBP_RESPONSE_TO_VASOPRESSIN
response to vasopressin
Exact source: GO:1904116
